GO term: chromosome, centromeric core domain
Species: Nakaseomyces glabratus CBS 138
Database: Gene Ontology annotations
Description: The innermost portion of the centromeric region of a chromosome, encompassing the core region of a chromosome centromere and the proteins that bind to it.
Identifier: GO:0034506
Synonyms: chromosome, centromeric core region
Parent terms: is a chromosomal region; part of chromosome, centromeric region
Child terms with annotated genes: CENP-A containing chromatin (3)
Aspect: cellular component
Evidence codes: IEA electronic annotation

Genes annotated directly (3):
- CAGL0I08899g: located in, IEA
- CAGL0D05258g: located in, IEA
- TOP2 (DNA topoisomerase 2): located in, IEA

Further genes annotated to more specific terms (3):
- CAGL0K06325g
- CAGL0M09559g
- GLC7 (type 1 serine/threonine-protein phosphatase catalytic subunit GLC7)
